# E2F1 (part 2 of 2)

Organism: Homo sapiens
Source: Harmonizome dataset JASPAR Predicted Transcription Factor Targets
Set type: transcription factor
Association: target gene-transcription factor associations predicted using known transcription factor binding site motifs
Measurement: association by computational motif search

E2F transcription factor 1. The protein encoded by this gene is a member of the E2F family of transcription factors. The E2F family plays a crucial role in the control of cell cycle and action of tumor suppressor proteins and is also a target of the transforming proteins of small DNA tumor viruses. The E2F proteins contain several evolutionally conserved domains found in most members of the family. These domains include a DNA binding domain, a dimerization domain which determines interaction with the differentiation regulated transcription factor proteins (DP), a transactivation domain enriched in acidic amino acids, and a tumor suppressor protein association domain which is embedded within the transactivation domain. This protein and another 2 members, E2F2 and E2F3, have an additional cyclin binding domain. This protein binds preferentially to retinoblastoma protein pRB in a cell-cycle dependent manner. It can mediate both cell proliferation and p53-dependent/independent apoptosis. [provided by RefSeq, Jul 2008] (NCBI Entrez Gene Database, 1869)

Genes, continued:
PRDM6, VENTX, NRG3, LRRC55, CHP1, PPP1R9B, RPS19, ITM2C, CYFIP1, CNMD, ADCYAP1R1, RCOR2, TMPO, MAPKAPK2, PLPP3, EPHB2, RUBCN, XAB2, PEX10, TLK2, VPS29, SART3, SUGCT, TADA3, CNKSR3,
ENDOD1, LRFN2, TXNDC5, CFAP46, ADD1, DENND6A, LHX1, GLIPR2, ABHD18, GRIN1, TRIM71, ZNF346, TMEM51, ITPKC, PANX1, TFPT, GYG1, RBBP7, BORA, SLC47A1, CDC123, TADA2B, GADD45B, CRACR2B, HES3,
LRP5, TTYH1, NDUFA6, CASP10, GATD3, FANCB, EIF3C, DDX17, MOCS3, SLC67A2, ANKRD34A, TM7SF2, STAG1, HMSD, RASD1, TRPC3, PELP1, CSGALNACT1, URI1, FASN, SPAG9, CTNND2, SMAD1, GFUS, PACRG,
FIBCD1, TRPV4, PAQR4, LMX1B, LAP3, WNT2, KCNC1, TMEM256, ATOSB, RASIP1, OTX2, CEP295, SMC5, GPHRB, TMEM243, SPRED1, CYP26A1, RFPL2, KCNB2, BOD1L1, BCAP31, RNF168, SIM2, HIPK3, PGS1,
FGFR2, DOP1A, BICDL2, POU4F3, PGD, REST, NFKBIL1, NR4A3, TCP1, DUSP6, DGKH, FBN1, HMGA2, HOXA7, PPARA, DYNC1LI2, SUZ12, TANC1, CRIPT, SYDE2, TRIM59, WASHC1, CENPO, NUCB1, DARS1,
VSX1, DCPS, NPY2R, DDX24, PDX1, RANBP9, PRKCA, IFRD2, CEP68, SREBF1, CRELD2, LRRC56, VAPA, AP3M1, SLC16A6, BAIAP3, SMCHD1, ZNF664-RFLNA, IRX1, IFT20, CAMKK2, CRIP2, DTNBP1, MDGA2, OSER1,
ABR, TMEM219, CIAPIN1, RUNX1T1, INPP5A, CIZ1, ADCK5, C18orf54, SAR1B, SUSD6, MPC2, ZSCAN32, ARHGEF12, HMG20A, SEC22A, RNF213, ZNF132, NDST3, TMEFF2, MASTL, ZHX2, MYADM, ARHGAP21, ST3GAL3, METTL23,
RIPK3, AMIGO1, CCDC102B, FXYD6, AIMP2, GALE, AIMP1, PTPRS, NKTR, WARS1, SNX27, CYP4F3, SENP5, MED18, LEP, KIAA0930, GAN, CAMSAP2, TK1, UPB1, WEE1, TMEM201, B3GNT4, SLC7A6OS, TMEM187,
TPRG1L, PNO1, SETD1B, KAT6B, RAD23A, MAMLD1, PPP4R1, CEP95, ESRP1, ZBTB25, RASAL2, CDC27, PKNOX1, HNRNPA2B1, TPP2, NDUFAF1, SSX4, NHP2, RENBP, TEC, PPAT, NUDT6, TRIM37, MYORG, HAPLN1,
ATP2A2, DEFB121, TRAM2, EP400, DNAAF4, MOB2, SLFN5, WDR7, GLUL, SI, GALNT3, ATP11B, TBC1D15, EIF2AK4, KMT2E, RIMS2, VPS26B, MTRFR, TMEM200B, LCMT1, DUSP14, NEK4, IGF2BP2, SNX12, DNTTIP1,
SKIDA1, CFAP52, HTR2C, COL18A1, GPR137, HDIP1, KCTD9, ZNF837, CMKLR1, C10orf71, ZFR2, QSOX1, SEC61A2, DENND5B, CDS2, DEPDC1B, UTP18, CPNE7, IRF8, MRPS34, NDRG2, SLC5A3, TMEM63B, SCRT1, BMAL2,
CACNA1D, YBX1, CLCA4, SHISA5, EDNRB, DIO3, ZMIZ1, SEMA6D, PRIMA1, CHRNA5, KCNQ3, CHCHD2, AGL, ZGRF1, ORC1, SOX7, FA2H, SLC17A2, PRXL2B, SPANXB1, ANKHD1, MVP, BLM, TRIP10, TOLLIP,
LRR1, FHL1, CNTNAP3B, HCN2, MATR3, CCDC149, JPH3, RNF181, TRAPPC10, BAP1, WASHC2A, UNC5A, ANKRD22, BRD7, ZNF74, F2R, CCDC28A, OXGR1, SS18L2, DNAI4, ADAMTSL5, BABAM2, DCP1A, MYB, GRIN2C,
FADS3, GTPBP3, ZIM2, ARF1, ABCA5, SERPINF1, ZNF181, VPS39, DLL3, ZNF595, RBM47, NEMP1, RIBC1, GAREM2, FASTKD1, NEUROD1, PDE4DIP, CADM1, RAB11FIP3, CCDC117, FBXL19, HCN3, DCLRE1A, ADNP, GIPC2,
KRI1, BPGM, RUNDC3B, ANKRD24, CDCA5, PSD3, RETREG2, ARHGAP36, TARBP2, LPP, ZEB1, ETFRF1, ITGB4, ABHD16B, ATG4D, GINS1, SCAF4, E2F3, TCF7, AKAP13, SFXN1, PIH1D1, JAG2, VIPR1, SLF1,
RAB37, ZNF362, BICDL1, TNNT1, RAE1, RGS6, AJAP1, ZNF615, CENPH, STXBP6, BMP8B, CTDSP1, RP1, MECOM, MRPL18, GPSM3, KLHL42, GOLGA7B, PTPN12, MIR3648-1, PDPK1, AGPAT1, MOV10L1, GFOD1, HSD11B1L,
AIRIM, MAD2L1BP, RRAD, S100A7P3, MS4A13, SNX32, PCDHAC2, TMEM88, BBS9, RRAGA, TMEM39A, CNTLN, ST20, RPL38, FGF8, PRDM7, SLC19A1, IKBKG, CTNNA2, SELP, H2AC16, IFT80, IKZF1, KLHL10, FABP6,
SERTAD2, PSKH1, PI4KA, ALOX5, STAU2, MAFA, LINGO1, DNAJA3, FBXL13, PSMA5, MYL7, SLC35H1, DYTN, NCAPH2, ELF2, JAK2, SLC25A18, FMO1, LENG9, MRPS15, CCDC172, KNOP1, ATP2C1, EFCAB11, NCF1,
SYT14, ZKSCAN2, ZNF845, LAMP1, ADORA1, TRIAP1, MAN2A2, NPTXR, IVL, EMD, UCMA, RGMA, GID8, CRIM1, MEGF10, EOLA2, C11orf65, SCHIP1, OTUD7B, FBXL16, SEMA6A, SLC4A3, HEY1, MUC2, SOX18,
MYO9B, ABHD17A, SLC43A3, SLC7A10, MRPL21, WNT16, ABCD4, LIG4, YOD1, PGK1, RUVBL2, MPDU1, LRCH1, TGM1, CELF4, TRAPPC4, ACP5, TYW1B, R3HDM1, ZNF775, CIAO2B, KLK7, LNX2, E2F8, FOS,
KDM6A, ZNF618, SLC22A1, NTF3, CNR1, STEAP3, TRMT6, SMPX, ZNF444, MCM7, SMAD7, MSL2, THAP3, COL6A2, CCDC68, DIXDC1, SLC4A1AP, TNRC18, NPTX2, RAPGEF6, GOLGA6L1, MATN2, PARK7, ATP6V0B, C17orf58,
KSR2, PPP3CA, FRMD4B, SLC16A3, KIR3DL2, PLEKHO1, ADIPOR2, PXMP2, CAPN7, SLC39A12, SPHK1, PDIA3, SASH1, GON7, TRIM3, SCRN1, SLC12A2, MED28, DYM, SMARCAL1, LAMB4, H2BC17, SLC12A4, FOXA2, CLTC,
TXNIP, SHMT2, ABHD15, OMG, MAGEB10, ZBTB9, KIF18A, WDR91, RIC8A, MTX1, H2AC17, DMRT1, USP46, RFWD3, PHEX, PSMA1, PTBP3, STOM, PNPLA3, FAM120C, NKAP, STEAP2, SIRT5, SACK1A, MIA3,
PAX6, CD70, CAMTA1, GABPB2, MNX1, SBSN, TTC5, SLC25A17, RHCG, DHX29, CCND1, PNPLA6, FAM124B, ATP2A3, BEST1, RECQL4, GALP, MCM3, METTL2B, POLR2J, GPR143, POU2F1, APOBEC3G, SOX11, BAZ2A,
HSPA8, RHOBTB1, KLHL29, LYPD4, IGSF5, RUMY2, SMG7, DENND4A, ZDHHC17, DOCK2, H2AX, CIDEA, HMGN1, MBNL1, SAXO2, MDN1, C19orf73, GIMAP4, PUS7L, KIR2DL3, PTGS2, OMA1, MEI1, ANKLE2, FRMPD1,
PRSS1, DMRTA2, SSX2B, HINFP, KLHL12, G3BP1, LONP1, KRABD4, SGTB, ANO4, ATP6AP1, MAP4K3, MPPE1, USP22, OXLD1, PPP4R3B, CKLF-CMTM1, RPGRIP1L, ANKRD20A4P, KIF16B, KDM5B, TRA2A, ZNF250, APBA1, LOC401242,
SMARCA4, KCTD15, ASPSCR1, NKRF, CNTNAP3, YAP1, ARHGAP9, SOWAHC, COPS2, MCMBP, KIR2DS3, TSPY3, GAPDH, C21orf58, CLASRP, ACTMAP, UPK3B, VIPAS39, PIGQ, UHRF2, ACACA, DUX4L2, SNRPA, NIPBL, DLGAP4,
ASB6, BEAN1, GPRC5C, FOXK2, BRWD1, KCNJ8, SLC16A13, ASMTL, CPNE5, SDC3, TNFRSF19, C2orf15, RUNX2, MAPK7, HSD17B12, C3orf18, RHPN2, CLDN3, CFHR4, CCDC78, SYNPR, ANXA8L1, CENPL, YBX2, EEIG2,
THRB, CDYL, GSX1, LMNB1, SERINC5, CFL2, MMAB, BMP7, CBX1, SETD3, SH3YL1, TCERG1, KRTAP12-3, TTI1, SEC31A, RBM4, NAP1L5, MCTP2, SMG9, CDC7, CACNA1G, SMAD2, PDHX, NPFF, ZNF841,
HCP5, SETD2, AKAP19, ANK3, CREBZF, BANP, MYL5, LRRK1, UNG, GPR68, PRKCZ, C10orf53, PHLDA1, ATP5MC2, MOB3A, BTG1, POLR2A, MED8, TRIM68, DSTYK, SLC35A5, CXorf49B, PHKA1, FAHD1, DBI,
RAB23, TMEM80, SETD6, SNX18, THAP8, PRPS2, PICALM, DDX25, CCDC12, IL17RC, WDR5, KLHL20, TOR4A, RRP1, CRMP1, CD46, CTHRC1, YIPF2, EPAS1, AIG1, HMGB2, MYL12B, IL6ST, LSMEM1, USP10,
ACOT12, ZFP41, SF3B1, PPP6R3, BRD8, OSTC, NEO1, UBTF, CUTA, CKAP4, RBX1, ZNF664, CHCHD10, RAB1A, DNMT3L, MAP2K3, GPC1, ATPSCKMT, METAP1D, SAP130, TMEM47, RGS10, DHCR7, PTDSS1, RIPOR1,
CYSLTR2, TM9SF1, CHCHD3, TBC1D10A, CHST10, ZBED11, STPG3, ZIC3, RPL39L, NFKB1, RAVER2, TEX14, VSIG1, BRSK2, LRRC59, SF3A2, SYNJ2, TRPM7, PRICKLE1, ALG12, PCDHAC1, RPL7A, TAF9B, PBXIP1, IZUMO4,
LMBR1, ARVCF, CLASP1, NETO1, RPS15A, TRIM8, EYA3, JDP2, FGF5, TMEM126B, TSC1, SLC2A4RG, PHF10, SAMHD1, LYPD6, PNPLA7, RAD17, EFNA1, HTATIP2, TMEM259, NAV2, HIVEP1, PTPDC1, ZNF687, EXOC3L2,
ANKRD13A, TOB2, ELF4, PXT1, SPAG11A, MICALL2, NLRC4, LRRC74A, CREM, PIGN, PIN1, BEND5, DGCR2, DESI1, LMBRD2, SGSM1, FOXO4, FIGNL1, CUL4A, EIF4A3, PLEKHA8, KRT10-AS1, IGF1R, SCT, DRAXIN,
MEF2C, SLC6A4, ILDR2, HSPB9, VAV3, RWDD3, SLC38A5, CHRND, MFAP2, DNAJA4, ARHGAP4, NEMP2, WBP1, ODF2, COPS4, FBXO30, HHIP, PDE5A, FAM217A, PHIP, PIAS4, SHFL, PLSCR1, EFNA4, MOCS1,
MORN5, PTCH1, AMELY, MLEC, CEP55, HELB, PLA2G12A, TULP2, LIMCH1, GYS1, SPIN1, KERA, INTS4, ITPR3, TRIM40, TIMM21, MAPK11, EMSY, ZNF600, CCNL2, BRD2, RANBP3, BCL6, USP6NL, ST18,
H2AC13, NPR3, VTI1A, PEG3, MGST3, TRIM23, ACRV1, BRF1, CIB2, ADAMTS6, NAGK, UTP15, GNAI3, METTL13, CD99, PPP2R5A, CNOT6L, SACK1F, ZNF790, ITIH4, PRDM16, GRK5, AHCY, SDK1, ABHD5,
EIF3D, BAIAP2L2, HNF4A, ANG, PENK, FEZF1, HPS5, COL23A1, DAXX, ATP5F1A, DYSF, POLI, TPI1, PRKCQ, ATAD2, GAS7, SLC7A1, SF3A1, ATP6V1G2, SLC39A4, THOC7, SMAD6, EXT2, PHF13, FOXO1,
SHE, MACO1, UQCR10, ADAM9, PNKP, ZNF559, HAS3, SFMBT1, NREP, OVOL1, BTD, NXPH3, RPL9, SLMAP, CDK8, SST, PFKM, CTAG2, C11orf68, PDCD1, NONO, FLT4, GRHL3, SPANXA1, AURKA,
SNRPA1, HOMER3, USP24, MACF1, GEMIN8, TCF3, ELP5, MBD2, ZNF559-ZNF177, TGIF1, WWC2, MTRF1, GPR108, RAB34, RHBDD3, DDAH1, BAHD1, PTDSS2, KLF13, RASSF3, ISM1, ZBTB24, DUS1L, ADRB1, ZNF644,
CARHSP1, RNF212, XRCC6, TM9SF2, SERTAD3, RIOX2, SLC25A11, CHFR, DMXL2, IRX2, SLC25A6, BCAS3, CAMK4, HOXB4, ZNF467, RXRA, MCPH1, ILRUN, NEFM, FAM78A, NOX3, ECHDC1, PEDS1-UBE2V1, TMEM255A, TM4SF19,
PACSIN2, PHOSPHO2, PPFIA1, REV3L, RLIM, EXD1, CSTB, RIC8B, CCR1, GPRIN1, KNDC1, ZNF257, SLC20A2, FMO4, MMS22L, TEX2, DUX4L3, CHM, TBX5, ALKBH5, FABP5, ADGRG1, SLIRP, NSD3, TMEM171,
ENOPH1, MXD3, FAM53C, MYO1B, GLI3, GOLT1A, MAPKAPK5, SP110, CFAP119, RBM48, RSRP1, VPS37C, POLR1G, MTMR9, PCBP4, WHRN, STPG1, WTAP, TBXT, ZFHX2, KLHDC2, CFAP184, GNAQ, MAFG, ROCK2,
USP44, FKBP7, MRAP2, NPS, ANKRD37, KLF15, HIGD1A, MOAP1, DNLZ, TRAF3, ILF3, LRRC8E, CD8B, LRRC32, TMUB2, VBP1, PARP6, ZNF551, PPP1R10, CDH11, LAMB3, RRM2B, NOTUM, NPR1, PGA4,
MRPL49, KCTD19, TLX1NB, MYBPC2, CHMP2A, TIPE1, DIS3, DOCK1, ZNF768, DUSP10, ADAMTS17, RAD9B, WWTR1, CSRP2, HOXD10, PHKA2, RAD51B, JADE2, EML6, EPN2, CDC40, NXNL2, LIN52, CNBP, PRKAG2,
SLC6A8, PYDC1, SLC38A6, UGDH, SPRY1, ZNF436, ENPP5, KLHDC7B, IGF2, ATAD3A, BEGAIN, MAP3K7, HMGCLL1, TMEM109, MTF1, EDARADD, UBE2D1, GHRL, CCNE2, ARID3B, PEG10, LPAR1, CBX3, NPTX1, FAABTP,
E2F5, IRF4, STX3, SPTLC1, GNG3, SSR1, ZNF311, NUMA1, RNF187, METTL26, FAM120A, SLC25A26, DKKL1, CPD, LRRFIP1, HRH1, ELAVL2, SEC23B, MSL3, TMEM79, FOXD2, PRKCE, GATA3, NCOA7, RILPL1,
PDE4A, GIPR, FPGS, LMBR1L, RNF157, WDR18, NBL1, CIAO3, KMT2A, DTNB, PRRC2A, TMEM59L, ARSA, ZFP57, DRD1, LCOR, C2orf76, PPIL3, CCDC181, PLEKHG3, TRIM41, CRTAC1, MEX3C, POLR2H, KCNS3,
FLNA, HORMAD1, DNAJC12, STARD5, APRT, GRHL1, CMBL, UBR7, PYROXD2, HOXD3, WDR5B, SLC1A6, SLC66A3, GGACT, ZFP91, ZNF395, PRR20D, UBE2G2, ZMYND8, HSPB6, FAM174C, PER2, HSPA2, RPS6KA5, SEZ6L2,
SURF1, RPL8, ZBTB21, YAE1, PSMD5, MMP25, NOP53, MIF, ZBTB18, ZDHHC6, SATB2, SFR1, SCARA3, SYTL4, PCDH19, DDHD2, EPB41L4A, FAM199X, ILK, AMD1, ZNF512, MINDY1, ALG3, AMTN, SSX4B,
NAA20, TMCC2, SMCR8, ZBTB48, CADM4, SYN1, HDAC4, LTA4H, SPRN, OSGEP, IQSEC1, NME3, NUDT9, VAT1L, LILRA5, CHTOP, SAXO6, AHCTF1, CAPN9, LARGE1, PRORP, RALBP1, CBX5, FBXO17, LRAT,
BID, IRF1, STIM2, LRRTM4, NANP, GALNT14, FZD8, ARID3A, STK32C, CLEC3B, VTA1, STYK1, GBA1, BLTP2, STRADA, TADA2A, CASC3, RIMKLA, NCBP2, VSNL1, RPAIN, DUSP8, GNMT, RPLP2, TSC22D1,
RPGR, PDCD6, TFG, RNMT, PKP4, ZNF565, PCGF2, SPATS2L, OBSCN, SLC1A5, SIPA1, N4BP2, ANXA2, DUSP23, SLC9D1, MAP3K8, AURKC, PCDH10, VIPR2, DUT, N4BP3, AKTIP, C2CD5, CLIP4, TMEM250,
INTS6, L3MBTL3, TRABD2A, MTCL2, ERLEC1, CNN3, EXPH5, TMEM106C, RANBP17, POLR2C, PAOX, LRBA, EIF1AD, PIGH, CD151, TLCD1, RABEPK, TMEM270, ADAMTSL2, MAD2L2, MAP6, BMF, PLEKHG4, DYRK3, NUDT14,
NECAB2, UBE2M, ARHGAP18, MXRA5, ATG4B, GLYR1, ASCL3, MED13L, PARPBP, ZGPAT, EEF1D, NHERF2, LAMTOR2, STX4, ZNF134, SURF4, BHLHE41, SPIRE1, LUC7L2, IL1RAPL2, MBOAT2, PPM1D, ZNF462, ZNF746, NAA60,
SBNO2, CHID1, PRSS12, DOCK3, DYNLL1, PIP4K2C, ATP9B, TAFA5, OLIG2, BCL11B, NOTCH2, S100A7A, RNF167, PITPNC1, ARL16, UBL4A, THBD, RUNX3, ANKRD13B, DMRT2, MICU3, NADK, PYGO2, LAG3, WFDC3,
NOXA1, SUMF1, SMC3, KRABD3, SMCO4, ABCC6, OPA1, UQCRQ, HIVEP2, IFT81, ERCC8, EPC1, SAMD5, SCN11A, AP1M1, AK3, CCDC32, PBX3, SH3GLB1, ARL6IP4, PPP1R13L, BACC1, UBALD2, KCNB1, C17orf107,
ZNF629, GAB3, SPATA32, ORMDL3, GRM8, RABGGTA, KIF21B, H3C4, TIMM13, RIOK2, TEAD3, CYB5R5, FAM3A, ANAPC11, BAD, GOLGA1, ELAC1, MAGIX, RHD, GTPBP8, PRSS56, MCF2L2, ZNF195, HMX2, RASGRP3,
WNT3, DDX23, COX8A, SH3BP4, ATP6V0C, MBOAT7, STRN, ZFAND5, TRMT10B, MOB3C, SVIL, CDADC1, TMEM198, DMD, CCDC124, ACD, BNC2, IFFO1, SERPINE2, MFN2, RAB5A, KCTD12, CCND2, BOLL, APOO,
RAB5IF, TSGA10, INSM1, TMEM221, AMOTL2, EFCAB6, CDC25A, FXYD5, GPN3, FANCC, METRNL, REXO1L2P, EIF4G1, MANBA, ACBD4, SLC18A3, MAPDA, NSD1, RNF152, SP3, ZNF584, ARHGEF1, XPO4, FHOD3, NDRG4,
DUSP2, MRPL40, NFYA, ADH7, AP1S1, POGLUT2, MTHFSD, CREBBP, PBRM1, ZNF454, MAP3K1, RPA2, PTCHD1, SPIN4, KIT, APC2, IDE, CEP44, ARL6IP1, PLEKHN1, SRCAP, SPACA5B, LSM14B, PDGFB, PFN1,
PRR5L, KDELR3, TIPIN, NGDN, CROCC, BCAT1, COLGALT2, HYLS1, DIPK2B, SLC25A14, RASSF7, ABLIM2, HMGA1, UBE2F, RRP7A, FDPS, SNX1, EHBP1L1, LTAP1, SLX1B, GGCX, STAT1, PKMYT1, RCOR3, SARS2,
BCL2L11, SLC6A16, ZNF782, SLC13A3, PTBP1, ZNF302, TRIM26, PATZ1, GCDH, SLBP, UNC5B, JPT2, FAT1, ZNF446, CPSF6, GEN1, TAOK2, SOBP, MYCN, SON, LAMTOR1, CDYL2, PPM1B, VMO1, MYH7B,
MEPCE, STK26, CBR4, MED30, FZD6, NME1, LINC02875, CTH, JARID2, CENPA, RPL23A, ACSL1, CEP57L1, EPHA5, SOX8, NR1D2, BRD4, LBX2, KIFAP3, SHISAL1, TOX3, SOCS3, PIGV, MITF, UBAC2,
GGT1, EDF1, CIC, GBA3, INO80C, EXOC3, ING3, TRPS1, MDH2, SCUBE3, CDKN2A, AZIN2, DUOX2, CASP8AP2, FADS1, EIF2S1, PDE1B, MEOX2, NKX2-1, FKBPL, OGG1, RAB33A, TIPARP, INTS7, MTSS1,
CCSER2, UVSSA, BDNF, CNOT1, PIGW, RNF38, PHYH, GATA5, STMP1, ZNF850, PALD1, KIAA1143, YPEL1, KIR2DS4, MIDEAS, PRLHR, TRIM25, TBL2, FAAH, CILP2, H1-5, CRAT, ATP6V1D, HNF1A, PPM1G,
PPP6C, NT5C3A, SMARCC2, NCR2, TUT4, C10orf90, ITGB3BP, TANGO2, COL4A1, ZDHHC14, BIN3, MGAT1, ZPBP2, MYOCD, DLK1, BCHE, ERCC6L, RBFOX1, CCDC73, IRS2, LRATD1, SAP25, ZMYND19, TFAP4, RBL1,
CDPF1, AMIGO2, HTATSF1, DUX4, AGER, MMS19, CCDC24, EIF4G2, TRIM60, FPR1, RTCA, SOS1, NDRG1, TBC1D8B, OIP5, H2BC12, ADAM15, MMP2, CCDC144NL, GFER, PRDM2, BMPR1A, KCNJ4, CDK6, PCBP1,
MPPED1, ZNF816-ZNF321P, GALC, URGCP-MRPS24, EDEM1, PURG, KDM4B, NACC2, BLVRB, SLC30A7, ZNF207, PLD6, LCAT, PRR7, SLC24A4, USP9X, MYH14, NSUN2, PDE1C, ZNRF1, RCAN1, SPTY2D1, CCDC154, CBX7, MED12L,
TDRP, TTC23, FKBP4, CAMK2N2, SNW1, TRIOBP, NOTCH2NLA, CCDC185, RBBP8NL, ULBP2, CLCN6, TTC31, ABCF3, XKR4, TMEM266, ADA2, RBM44, SLC16A14, SRSF10, GSTO1, ASB7, BHLHA15, PRR20E, CHST12, YJEFN3,
KPNB1, FAM167A, GLUD1, MICAL3, MYOD1, PMF1-BGLAP, INSR, KCNN1, CYP51A1, CLMP, RPRD2, CLEC7A, NFATC1, HNRNPLL, ATF6B, LSM2, TMX1, INSYN1, TRMT13, SLC22A6, EMC8, SLC22A4, GABARAP, NPEPL1, HELZ,
ATAD3B, FBXW2, NR2C2, ZNF142, ISOC1, MEIS2, ZCWPW1, PDPN, WT1, CDCA8, POTEA, ADD2, RWDD2A, MRPS12, ABTB1, TAF8, TLE1, DIDO1, LRRC24, AMMECR1L, RNASEH2C, PAPOLA, STIM1, TBC1D5, TIMM9,
ZP4, MED19, ZNF410, ZNF524, MARF1, SYNM, HOMEZ, DZANK1, ERCC1, SAP30L, SLC38A4, IAH1, FHL2, KIR2DS5, MZT2B, EIF4ENIF1, SMYD2, OPN1MW2, LATS1, ADCY8, TEX13B, RNASEK, ANP32B, SLC39A9, SNX33,
DRC5, TBX3, ANKRD16, RTN2, ZNF529, FAM111B, RIPOR3, TCF19, SLC26A4, PDE11A, GALM, GFI1, ARPC5L, MCFD2, MDP1, PLEKHA7, ANKRD20A1, NNAT, CGN, RPL36A, LPCAT1, DACT1, HELZ2, RPL28, PSD,
ZDHHC24, SPNS2, FXYD2, ZNF676, CDC23, FAM222A, PTCD1, RHOG, ZNF213, ZNF569, HEBP1, PXN, PTK2B, TMEM131, ARPC2, TLCD3A, STAR, OSR2, PEX26, NR3C1, WSB2, CDNF, TMPRSS3, OTUD5, CDKN2C,
OARD1, DNASE2B, RFX2, NECTIN1, TSLIG3C, KMT5B, CEP72, ATAD5, SLC4A11, SYNGR4, VEZT, RPL11, CXADR, ZNF273, DCTN1, CEP15, GPR55, FAM32A, PLXDC2, CARMIL2, POLR1D, KRTAP5-11, BACH1, WNT9A, RPL15,
TMEM208, CYCS, TFB2M, SEC61B, HELLS, ABCB6, ANKRD9, RHEB, ILKAP, CFLAR, DCPH1, RSPO4, IFRD1, KCNIP3, DIPK2A, PRKRA, DDB1, EGR3, BICD1, DMRT3, KLF10, UCHL5, CLEC2A, ADRM1, GNB5,
LIG1, OTOR, ZFP14, DNM2, AFG2A, GJC1, ZNF174, CAPN15, ZFP62, NOP9, PSMG1, MTFR1, DKK3, ZNF185, KLHL21, S1PR5, MT1M, LZTR1, ARPC5, HOXC5, ABHD4, PIERCE1, STAG3L2, RAB5C, RNF145,
PTPN3, AKR1C2, CHEK1, AMZ2, PHLDA2, GABRB3, SYT15, LRRC4, SUN1, SH2B2, FKBP10, IL25, GRIA2, KIF3C, TERT, ATP2B2, JAK1, DONSON, CDHR2, PRR20B, TRIM7, VPS16, POFUT2, NDUFB1, ASB1,
NKX6-1, SPIB, MAN2C1, ZNF706, H4C13, FHIT, RPUSD1, C1orf94, GET4, CTSZ, BEND3, ZNF225, FBLN1, RGS16, DUX4L6, GATA4, SERPINB9, REXO1L1P, MIF4GD, WDFY2, MTOR, LPXN, EIF5, SLC25A36, TRIM65,
SYMPK, AP3B2, NDUFA7, NOL6, RGS9BP, CPSF3, CTC1, MRPS2, GRIN3A, GRIK3, SUFU, CDKN2D, INCA1, STAG3L1, CDH23, SGK1, BAIAP2, TRIP12, RTN4, RNF186, CCDC127, CHSY1, PTPN23, GABRD, HELQ,
TP73, PBK, MICALL1, WDR1, KCNJ11, MIS12, EIF3F, RRP9, SOX9, ZHX1, HCG26, EPHA8, BBX, ATPAF2, TMED2, ABHD17C, NANOGNB, MAP1LC3B, AP1B1, PRR3, POTEE, SUV39H1, SLAIN1, YME1L1, DYNLRB1,
MAP7, PGA3, BBS10, GRID1, SNCA, ATF5, GTPBP6, NKX2-5, DCAF11, ARMC7, KLHL5, ARRDC1

Link: http://www.ncbi.nlm.nih.gov/gene/1869
